# Api5

Organism: Mus musculus
Source: miEAA, NPInter mature

microRNAs (13):
- mmu-miR-29a-3p
- mmu-miR-125b-2-3p
- mmu-miR-490-3p
- mmu-miR-883b-3p
- mmu-miR-1905
- mmu-miR-125a-3p
- mmu-miR-483-3p
- mmu-miR-883a-3p
- mmu-miR-224-5p
- mmu-miR-1894-3p
- mmu-miR-1a-3p
- mmu-miR-351-5p
- mmu-miR-3470b
